# ZBTB40 (zinc finger and BTB domain containing 40)

Organism: Homo sapiens
Source: ChEA3 tissue library, brain
Content: genes co-expressed with the factor in samples of this tissue

Co-expressed genes (300):
SEPTIN14P4, RP11-436M15.1, CTSC, PELI2, AC108938.5, HS2ST1, ZNF22, LIMS3, DUSP11, ACTR3BP1, BNIP3P6, RPL23AP30, CTSLP8, RP5-875O13.6, DSN1, MAPK6, VN1R87P, AC024937.2, MRPS18CP6, KCNMB3, DEFB112, CTD-2267D19.7, AC084121.14, RP11-775A1.2, EBLN2,
POLR3GP2, ARR3, FDPSP3, HTR7, ENPP7P2, FH, RP11-397G17.1, UBR4, SS18L2P1, ZNF606, ARHGAP12, SPINK7, AIFM1, AKAIN1, TRAPPC12, NSD1, MOS, SLC26A10P, GCN1, PHIP, SULT1A3, AC013439.4, CREBBP, ZFTA, DLG5,
TLE1, IPO5P1, RP11-359I18.1, ZNF577, TMEM213, GLCCI1, DOCK4, CTD-2381F24.1, SMC1A, SPDYE17, CRB2, ZNF532, RP11-170L3.4, SLC38A1, USP24, MED13L, TPH2, DHX8, AC064836.3, TRRAP, CPN1, GNL3, RP11-29O13.1, RP11-124L9.2, TRIP12,
ARID1A, EIF4G2, UGT2B15, FOXN2, KDM3B, WBP1L, RC3H1, TIGD1, GIGYF1, BCL11A, SLC39A6, DDX17, SPDYE2, ZNF445, C7orf33, ADAMTSL4, ANKFY1, LRRC37A4P, HUWE1, SNIP1, ERBB2, CNOT1, ZNF135, EYA3, ZNF675,
KMT2E, PMS2P9, PLCG1, MED1, G6PC1, ILF3, MYO1E, ZNF512, L3MBTL1, DPRXP3, GARIN4, NSD2, PTPRS, ZNF239, CORO2B, SPEN, SPEM2, NUP210, WDR27, JMJD1C, TPT1P2, SDE2, SECISBP2, DCHS1, FBN3,
CRIPAK, DPPA2P2, MTAPP2, EZR, ZNF736, PTPRG, TUBB, ZNF462, PRKDC, DACT1, SIPA1L3, SCUBE1, FAT1, AFF4, FAM13A, DDX3P1, AC007283.4, EPC1, PMS2, SULT1A4, ANKRD50, H6PD, FCRL3, RP11-749H20.3, NUMA1,
UBR5, RP11-805L22.2, WASH5P, COLQ, ABCC10, GOLGA2P7, AFDN, SVIL, SH3PXD2B, CFAP69, ZNF624, ARID4B, SOS1, SNX19, IGSF3, CCNL2, AC007256.5, ZNF609, GTF2I, NOTCH3, ADGRG4, DNAAF10, ACSM2B, HMBOX1, AGAP6,
UBAP2L, CEP164, CTD-2554C21.2, RBM15B, KLK14, SP3, NUP153, PIK3CA, PGAP1, ZNF516, CNOT8, TRAF3IP3, SRCAP, SP1, BTAF1, PAX6, FAR2P4, PSME4, SFPQ, CTNND1, RBM4, MYO9B, CCDC93, FNDC3A, PLEKHG2,
CDH24, DDX19A, FAT4, RP11-17E4.1, GS1-388B5.4, ZNF623, TBC1D32, DDX3X, RP11-386M24.5, ELOA, KMT2D, HIVEP1, PPP1R2P2, MFSD1P1, NONO, IPO9, RESF1, EPHA5, CHD8, RBM33, MACF1, BLTP2, RP11-384K6.6, DDX39B, CD69,
HSD17B7, RP11-12A20.7, DDX3Y, CEP250, SPDYE16, KIF1B, FGD1, CCDC57, FBXO47, CHD2, ALPK1, UGT1A7, TBC1D23, RP11-2H8.4, SIN3A, RP11-295P9.2, ANXA4, TANC2, TNRC18, PLCL2, AR, CTNNB1, KANSL1, PPP1R8, NCSTN,
EIF4EBP2, CCDC125, PI4KAP1, RNF213, NXNL2, MTOR, FRYL, SON, OGT, ANXA8, SUCLG2P4, NYNRIN, KIRREL1, ZNF583, WAPL, BET1P1, MAU2, SLC22A25, UGGT2, CEMIP2, SZT2, C12orf71, RP11-15P13.1, FLT4, RP11-548B3.3,
UBFD1, DDX42, AC068042.1, POU3F3, SMCHD1, WWC2, DCTN6, HSPG2, INHBC, ROBO1, CPAMD8, ZSCAN30, RP11-163E9.2, CGB7, APOBEC3A, TMEM270, OR10AD1, MAGI1, MAGED4B, NOX5, RAVER1, FBXL4, RP1-3E10.2, CHD7, TAF4
